# AIRE (autoimmune regulator)

Organism: Homo sapiens
Source: ChEA3 tissue library, liver
Content: genes co-expressed with the factor in samples of this tissue

Co-expressed genes (300):
IGHVII-1-1, KRTAP21-4P, C1GALT1C1L, REXO1L11P, RP5-884M20.4, DUX4L4, AP000244.11, ELOBP2, RP11-728D14.6, AP000567.27, ADRA2C, AC006499.7, AP000949.1, FAM197Y4, ZNF853, CTD-2272G21.1, KRTAP19-2, PDIA2, SPATA31A1, OR14J1, CCNB3, FAM166AP7, AP000936.5, RP11-274M17.1, CERS1,
KRTAP21-3, KRTAP20-3, RCOR2, SLC29A4, EMILIN3, KRTAP20-2, GAREM2, RP11-108N13.1, RP11-272M24.2, GDF10, RP11-697E23.1, FZD9, ZNF503, RP11-497J7.1, EIF4EBP2P3, RP11-338L22.3, KRTAP21-2, TRMT112P7, MEOX2, RP11-328P23.3, IGLVI-56, TBX4, RP11-455J15.1, UBL4B, JPH4,
CPLX1, NEURL2, OR5J7P, SIX2, RPEP5, KRTAP20-4, AC005777.3, RASL10B, SLC7A10, RPL37, KRTAP19-1, RP5-1116H23.1, KRT90P, RP11-178C3.8, DDX6P1, RPS26P15, FAM222A, DNAAF5, BCL2L12P1, GDF1, RNF216, NANOGNBP1, PTGDR2, RPS5, ASIC1,
CASKIN1, SYT15, VENTXP5, STRN4, PAWRP1, MEX3D, ADAMTS4, HOMER3, PCIF1, ABC7-42404400C24.1, NELFA, USP42, RP11-95P2.4, CICP23, RPS15, DENND5A, ZNF358, XYLT1, LCN10, UBE2C, ZNF496, MEF2B, FAM53A, WSCD1, TIGD5,
XRCC3, BTBD2, RP11-278L15.4, PNMA3, TACC3, POLD1, POU2AF3, RP11-697H9.5, LZTS2, AC012362.3, H2AX, AC138472.4, ARHGEF2, CHST13, GFPT2, MARK4, SAMD4B, RPL23, GLP1R, BOP1, RP11-736N17.11, RPS28, CEMIP, KLF17, MCM5,
GPR173, MEDAG, RP11-697E2.7, MPP2, PLEKHG4, APBA3, MAMSTR, RP11-478C6.1, ADAM11, KHSRP, P4HA3, HSPG2, RP11-345P4.11, TMEM266, BICD1P1, WIPI2, RP1-13D10.5, HNRNPUL1, KCTD15, MYBL2, TAF6, RECQL4, YEATS2, EXOC3, GNG4,
HSF1, TONSL, ZBTB12, PKN1, ZC3HAV1L, TRIM28, PI15, FOXRED2, MIER2, LRRC10B, RP11-281O15.5, CSNK1E, GTF2IRD1, FBLN7, RP1-85D24.1, FMNL3, MTA1, DNAJB5, PTP4A3, INHBA, ARHGDIG, TNFAIP6, BRSK2, CYGB, TRIM65,
CPA6, IRF2BP1, CASC3, EEF1D, FAM162B, RPL23AP42, ICAM5, FAM8A2P, ANGPTL4, HTRA3, GDF11, CSF3, TNRC18, YES1P1, PAK4, ESPL1, GPR62, AC115115.4, MCMDC2, DDIT4, CDT1, ICOSLG, TICRR, BRAT1, PIF1,
EEF2, KCNK7, LKAAEAR1, HDAC5, NT5DC2, NXPH2, LIPE, IGFBP5, RPL7A, NKPD1, MMP2, RAI1, MAP7D2, MMS19, ANKLE2, AP000344.4, PPP2R3B, CLMP, DIPK1B, EIF3B, NYAP1, IER3, DLG4, IGFBPL1, KIF7,
CTBP1, ERF, PYCR1, COL26A1, DCAF8L2, SMTN, CFAP96, CTD-2126E3.5, HAS1, HHIPL1, INSYN1, TMSB10P2, IP6K1, CEP72, ACAN, ADAMTS7, CPSF1, ADAM12, MACROH2A2, MEX3B, CYCSP22, WIZ, LEP, NSD2, MED22,
RP11-179H18.8, SIX1, PRRX1, SPATA25, PODXL2, NACAD, NPNT, KRTAP19-6, RP11-697E2.9, MEX3A, PLXND1, LHX6, RPS24, BFSP1, RHCG, NUP98, SMARCC1, PGAM2, NMB, RPS16, HK2, CTC-431G16.3, TMEM132A, DENND3, NOTCH3,
FXR1, RPL38, ZNF282, YDJC, ADPRHL1, AC019185.2, GRAMD1A, CTD-3162L10.5, SH3RF3, COL6A4P1, IGHV5-78, SMIM45, CCDC97, MCM2, INTS1, RBM44, CGREF1, HMGN2P15, GINS4, CEP131, CCKAR, DUSP8, SEMA3F, HAUS7, NCOA5
